Organism: Homo sapiens
Source: Enrichr library PFOCR Pathways 2023
Set type: genes read from a pathway figure of a published paper
Resource: https://pfocr.wikipathways.org/

Genes (9):
GRB2, NF1, MTOR, KRAS, SOS1, RAF1, NRAS, CBL, JAK2

Gene set: PMC4222471 F2
Study: PMC4222471
